# P12ICHIKAWA HAEMATOPOIETIC AND LYMPHOID TISSUE

Organism: Homo sapiens
Source: Enrichr library Cancer Cell Line Encyclopedia
Set type: genes highly expressed in a cancer cell line relative to other lines
Resource: https://portals.broadinstitute.org/ccle/home

Genes (236):
ABCB10, ACAP1, ACSL6, AIF1, ALDH1A2, ARMC12, ARMH1, ARPP21, ASB11, ATP8A2, ATXN1L, BCL11B, BICDL1, C17orf67, C20orf203, C21orf58, CASC15, CCR8, CCR9, CD1A, CD1B, CD1C, CD1E, CD247, CD300A,
CD300LG, CD3D, CD3E, CD3G, CD40LG, CD5, CD6, CD7, CD96, CDKN2B-AS1, CEP85L, CHI3L2, CIAO3, CLSPN, CNOT6L, CRB1, CRISP1, CSNK1A1P1, CTSW, CXorf65, DCAF1, DDX17, DGKE, DIDO1, DLEU2,
DNHD1, DUSP18, E2F2, ELOVL4, EPHB6, ERVFRD-1, FLJ33065, FSCN2, FYB1, GAL3ST2, GAS2, GDF10, GIMAP1, GIMAP4, GIMAP6, GIMAP7, GNRH1, GOLGA2P5, GPR174, GRK3, GSC, H2BC13, H2BC3, H3C1, H3C11,
H3C3, H3C7, H3C8, H4C1, H4C13, H4C2, H4C4, H4C5, HAUS5, HCG27, HNRNPA3P1, HP1BP3, HSPB9, ICOS, IGLL1, IKZF2, ITK, ITM2A, JAKMIP1, LAIR1, LAT, LCK, LDHAL6B, LDLRAD4, LEF1,
LINC00112, LINC00528, LINC01550, LINC02693, LINC02912, LMO2, LOC100128288, LOC100129195, LOC100129858, LOC100130503, LOC100130872, LOC100130894, LOC100271832, LOC100287015, LOC100289187, LOC100329135, LOC100505491, LOC100505878, LOC100505920, LOC100506047, LOC100506075, LOC100506168, LOC100506327, LOC100506379, LOC100506776,
LOC100507110, LOC100507111, LOC100507398, LOC100507520, LOC100507600, LOC145845, LOC147670, LOC257358, LOC283693, LOC284551, LOC285463, LOC389043, LOC641518, LOC646576, LOC653739, LOC728606, LOC79015, LRIT1, MFAP4, MGC13053, MIR646HG, MROH8, MYO18B, NDST3, NFATC3,
NREP, NTN5, NTRK3, OGN, OR10A4, P2RY10, PDILT, PEX5L, PGGHG, PIK3R5, PITPNM2, POU3F2, PRAMEF12, PSD2, PSMA8, PTCRA, PTP4A2, PVRIG, PYHIN1, RAD54L, RAG1, RAG2, RBBP4, RBL2, RCBTB2,
RFX4, RGL4, RIC8B, RNF168, RRN3P2, SELL, SEPTIN4, SH2D1A, SIRPG, SLA, SLA2, SLAMF6, SLIT1, SMIM21, SMIM24, SOAT2, SPMIP3, SPN, SPNS3, STK11IP, SVOPL, TAS2R4, TBC1D10C, TCF7, TCP10L,
TERT, TESPA1, TEX19, TFDP2, THEMIS, TMEM132D, TMEM225, TMIGD2, TNRC6C, TOX, TRAF3IP2-AS1, TRAJ41, TRAT1, TRAV22, TRBC2, TRBV10-2, TRDC, TSGA10IP, TSHR, TTC16, UBASH3A, UMODL1, USP44, WDR48, WDTC1,
XK, YBX2, YPEL4, ZAP70, ZC3HAV1L, ZFP14, ZNF445, ZNF493, ZNF519, ZNF549, ZNF749
